# box C/D RNP complex

Organism: Saccharomyces cerevisiae S288C
Source: Gene Ontology annotations
Aspect: cellular component
Evidence codes: IDA direct assay

A ribonucleoprotein complex consisting of a box C/D type snRNA and three (Archaea) or four (Eukaryotes) core proteins that have diverse functions, including site-specific methylation of rRNA and processing rRNA.

Genes annotated directly (1):
- SNI445 (ribosome assembly factor SNI445): is active in, IDA PMID:41603732

Further genes annotated to more specific terms (53):
NOP1, NOP56, NOP58, RRP9, SNR128, SNR13, SNR17A, SNR17B, SNR18, SNR190, SNR24, SNR38, SNR39, SNR39B, SNR4, SNR40, SNR41, SNR45, SNR47, SNR48, SNR50, SNR51, SNR52, SNR53, SNR54,
SNR55, SNR56, SNR57, SNR58, SNR59, SNR60, SNR61, SNR62, SNR63, SNR64, SNR65, SNR66, SNR67, SNR68, SNR69, SNR70, SNR71, SNR72, SNR73, SNR74, SNR75, SNR76, SNR77, SNR78, SNR79,
SNR87, SNU13, YMR265C

Identifier: GO:0170049
Parent terms: is a sno(s)RNA-containing ribonucleoprotein complex
Child terms with annotated genes: box C/D methylation guide snoRNP complex (53)
